Set: ubiquitin-protein transferase activity (GO:0004842)
Species: Danio rerio
Database: FishEnrichr library GO Molecular Function 2018
Set type: genes annotated to a Gene Ontology molecular function

Genes (229):
aktip, amfra, amfrb, amn1, anapc1, anapc11, anapc4, anapc5, ankib1a, ankib1b, arel1, arih1, arih1l, arih2, ark2ca, ark2cb, asb12a, asb12b, birc2, birc6, birc7, btr22, cbl, cblb, cblc,
cbll1, cdc34a, cdc34b, chfr, cnot4a, cnot4b, cul1a, cul1b, cul2, cul3b, cul4a, cul4b, cul5a, cul5b, ddb2, dtl, eloca, elocb, fancl, fbxl14a, fbxl14b, fbxl15, fbxl16, fbxl17, fbxl18,
fbxl2, fbxl20, fbxl22, fbxl3a, fbxl3b, fbxl3l, fbxl4, fbxl5, fbxl7, fbxl8, fbxl9, fbxo45, fbxo9, fem1a, hace1, hecw1b, hecw2a, hecw2b, huwe1, itcha, itchb, klhl21, lnx2a, lnx2b, LOC100333926,
LOC100535316, LOC558876, LOC794117, lonrf1, lrsam1, maea, marchf2, marchf4a, marchf5l, mib1, mib2, msl2a, msl2b, mul2, mycbp2, mylipa, mylipb, nedd4a, nedd4l, nsmce1, pdzrn3a, pdzrn3b, pdzrn4, peli1a, peli1b,
peli2, peli3, pex12, pja2, ppp1r11, prkn, prpf19, rad18, rag1, rbx1, rmnd5b, rnf111, rnf115a, rnf121, rnf123, rnf126, rnf128a, rnf13, rnf130, rnf14, rnf141, rnf144aa, rnf144ab, rnf144b, rnf146,
rnf150a, rnf152, rnf167, rnf168, rnf175, rnf181, rnf19a, rnf19b, rnf213a, rnf213b, rnf215, rnf217, rnf25, rnf41, rnf7, rnf8, sharpin, shrprbck1r, si:ch1073-205c8, si:ch1073-228b5, si:ch1073-228j22, si:ch1073-440b2, si:ch1073-82l19, si:ch211-139a5, si:ch211-212k18,
si:ch211-214j8, si:ch211-278j3, si:ch211-284e13, si:ch211-81a5, si:dkey-111e8, si:dkey-175g6, si:dkey-192l18, si:dkey-23n7, siah1, siah2l, skp2, smurf1, smurf2, spsb1, spsb3a, spsb3b, spsb4a, spsb4b, traf6, trim2a, trim2b, trim32, trim3a, trim3b, trim71,
trip12, ube2a, ube2al, ube2b, ube2d1a, ube2d1b, ube2d2, ube2d3, ube2d4, ube2e2, ube2e3, ube2f, ube2g1a, ube2g1b, ube2g2, ube2h, ube2j1, ube2j2, ube2ka, ube2kb, ube2l3a, ube2l3b, ube2na, ube2nb, ube2q1,
ube2q2, ube2ql1, ube2r2, ube2s, ube2t, ube2v1, ube2v2, ube2w, ube2wb, ube2z, ube3b, ube3c, ubr1, ubr2, ubr3, ubr4, uhrf1, vhl, vhll, wu:fj30f06, wwp1, wwp2, xiap, zer1, zgc:101783,
znf598, znrf1, znrf3, zyg11
